PMC3782845 F5
Homo sapiens, Enrichr library PFOCR Pathways 2023

Study: PMC3782845
Set type: genes read from a pathway figure of a published paper
Resource: https://pfocr.wikipathways.org/

Genes (10):
- CD27 (CD27 molecule)
- IRAK1 (interleukin 1 receptor associated kinase 1)
- IRAK4 (interleukin 1 receptor associated kinase 4)
- MYD88 (MYD88 innate immune signal transduction adaptor)
- TIRAP (TIR domain containing adaptor protein)
- TLR2 (toll like receptor 2)
- TLR4 (toll like receptor 4)
- TLR5 (toll like receptor 5)
- TLR8 (toll like receptor 8)
- TRAF6 (TNF receptor associated factor 6)
